Organism: Homo sapiens
Source: Enrichr library ARCHS4 TFs Coexp
Set type: genes whose expression correlates most with the named gene across public RNA-seq samples
Resource: http://amp.pharm.mssm.edu/archs4

Genes (299):
ABHD17A, ACIN1, AKAP17A, AKAP8L, AKT1, ALYREF, ANAPC2, ANP32A, APH1A, ARHGAP4, ARHGDIA, ARHGEF18, ARHGEF2, ATAD3A, ATF4, ATP13A1, ATP2A3, ATP6V0C, ATXN2L, ATXN7L3, AXIN1, BAG6, BAHCC1, BCR, BOP1,
BSG, BTBD2, CABIN1, CACTIN, CAPN15, CARM1, CBX4, CCAR2, CDC34, CDC37, CENPB, CHD3, CHERP, CHMP4B, CHTF18, CIC, CIZ1, CLASRP, CLCN7, CNOT3, CPSF1, CPSF7, CSK, CSNK1D, CSNK1E,
CSNK1G2, CTB-50L17.10, CTDNEP1, CYBA, DAZAP1, DCAF15, DDX54, DENND4B, DGKZ, DNM2, DOT1L, DPP7, DUS1L, EDC4, EEF1D, EEF1G, EEF2, EIF3G, EMD, EML3, ENGASE, ERF, FAM53B, FBRS, FBRSL1,
FBXL19, FUS, FZR1, GAK, GANAB, GIGYF1, GIT1, GNAI2, GNB1, GNB2, GRK2, GRK6, GSK3A, GTPBP1, GTPBP6, H1-0, H2AX, HCFC1, HDAC10, HDGF, HES4, HIRA, HNRNPL, HNRNPUL1, HNRNPUL2,
HNRNPUL2-BSCL2, ILF3, INO80E, INPPL1, INTS1, IRAK1, IRF2BP1, JUND, KCNAB2, KDM5C, KHSRP, KLF13, KLF16, KMT2B, LDB1, LEMD2, LENG8, LLGL1, LMF2, LMNB2, LRCH4, LSM14B, MACROH2A1, MAN2C1, MAP2K2,
MAP7D1, MAPK8IP3, MAPKAPK2, MBD3, MED12, MED25, MEF2D, MEN1, MID1IP1, MLLT1, MLLT6, MOGS, MTA1, MTA2, MXD4, MYO9B, MZT2B, NACC1, NCOR2, NDOR1, NELFB, NEURL4, NOP53, NUCB1, NUP210,
OGFR, OTUD5, PBX2, PCBP1, PCNX3, PER1, PFKL, PIEZO1, PIM3, PITPNM1, PKD1P1, PKN1, PLEKHM2, PLPPR3, POLD1, POLG, POLRMT, POM121, PPDPF, PPP1R12C, PPP1R14B, PPP1R9B, PPP6R1, PRKCSH, PRPF19,
PRR12, PRR14, PRRC2A, PRRC2B, PSMD3, PTBP1, PTOV1, PTPN23, RAB35, RAB5C, RABL6, RALGDS, RALY, RAVER1, RBM42, RECQL4, RELT, REPIN1, REXO1, RHOT2, RING1, RNF126, RNF187, RNF40, RNF44,
RP11-958N24.1, RPL12, RPL18, RPL23AP42, RPL28, RPL29, RPL7A, RPL8, RPS11, RPS17, RPS2, RPS2P5, RPS6KA4, RPS9, RUSF1, SART1, SBF1, SCAF1, SCAP, SCRIB, SDF4, SELENOO, SENP3, SEPTIN9, SETD1A,
SF1, SF3A1, SF3A2, SH2B1, SH3BP1, SH3GLB2, SLC25A6, SLC2A4RG, SLC38A10, SLC75A1, SMARCD1, SMARCD2, SNRNP70, SNRPA, SPINDOC, SREBF2, SRRM2, SRRT, SSBP4, STK11, STRN4, STUB1, SUN2, SYMPK, SYNGAP1,
SZRD1, TAF15, TAOK2, TBC1D10B, TBC1D9B, TCF3, TELO2, TEPSIN, TGFB1, TLE5, TMEM250, TMEM259, TMEM94, TMUB1, TNRC18, TPT1, TRABD, TRAF7, TRIM28, TSC22D4, TUBGCP6, TYK2, U2AF2, UBALD1, UBALD2,
UBE2M, UBE2S, UBTF, ULK1, UPF1, USF2, USP19, VARS1, VPS51, WDTC1, WIZ, XAB2, YBX1, ZBTB12, ZC3H7B, ZDHHC8, ZMIZ2, ZNF282, ZNF316, ZNF598, ZNF768, ZNF777, ZNF787, ZNF865

Set: H1FX human tf ARCHS4 coexpression
